Organism: Schizosaccharomyces pombe
Source: Gene Ontology annotations
Aspect: cellular component
Further genes annotated only to more specific terms: 506
Evidence codes: IBA biological aspect of ancestor; IEA electronic annotation

Genes annotated directly: part of, IBA (12):
- hrb1 (RNA-binding and mRNA export factor)
- csx1 (RNA-binding protein Csx1)
- ria1 (GTPase Ria1)
- spo5 (meiotic RNA-binding protein 1)
- dbp2 (DEAD-box ATP-dependent RNA helicase DBP2)
- SPOM_SPAC458.02C (mRNP complex protein)
- eft201 (translation elongation factor 2 eft201)
- crp79 (poly(A)-binding protein Crp79)
- msi2 (cleavage factor complex subunit)
- pabp (major poly(A) binding protein Pabp/Pab1)
- eft202 (translation elongation factor 2 eft202)
- rnp24 (RNA-binding protein Rnp24)

Genes annotated directly: part of, IEA (25):
mrpl10 pop8 prp1 prp31 rpl1601 rpl1602 rpl1603 rpl1801 rpl1802 rpl2701 rpl2702 rpl2801 rpl2802 rpl35A01 rpl35A02 rpl3601 rpl3602 rpl8 rpl901 rpl902 rpp21 rpr2 sla1 snu13 usp101

GO term: ribonucleoprotein complex
A macromolecular complex that contains both RNA and protein molecules.
Identifier: GO:1990904
Synonyms: protein-RNA complex; RNA-protein complex; RNP
Parent terms: is a protein-containing complex
Child terms with annotated genes: spliceosomal complex (129); telomerase holoenzyme complex (11); sno(s)RNA-containing ribonucleoprotein complex (35); small nuclear ribonucleoprotein complex (61); ribonuclease P complex (11); preribosome (153); RNAi effector complex (6); Mei2 nuclear dot complex (13); multi-eIF complex (1); ribosomal subunit (221); signal recognition particle (6); pre-snoRNP complex (2); cytosolic translation preinitiation complex (16)
